Organism: Homo sapiens
Source: Harmonizome dataset GeneRIF Biological Term Annotations
Set type: biological term
Association: gene-biological term associations from literature-supported statements describing functions of genes
Measurement: association by literature curation

Genes (17):
COL1A2 PDLIM7 ALPL DSPP BCL2 FGF23 OFD1 FHL2 MMP3 NR0B2 DMP1 PAX9 BMP2 BGLAP ASPN CNNM4 MEPE

Gene list: dentin
The calcified tissue below the enamel, enclosing the cavity of the tooth containing the pulp chamber and root canals. (BRENDA Tissue and Enzyme Source Ontology, BTO_0003453)
